Organism: Rattus norvegicus
Source: Gene Ontology annotations
Aspect: biological process
Evidence codes: IMP mutant phenotype

Genes annotated directly (1):
- Spn (sialophorin): involved in, IMP PMID:1382990

GO term: thymocyte aggregation
The adhesion of one thymocyte (an immature T cell) to one or more other thymocytes via adhesion molecules.
Identifier: GO:0071594
Synonyms: immature T-lymphocyte aggregation; T cell precursor aggregation; thymic lymphocyte aggregation
Parent terms: is a T cell aggregation
